# tramadol pharmacodynamics pathway

Organism: Rattus norvegicus
Source: Rat Genome Database Pathway Ontology annotations
Evidence codes: ISO sequence orthology

The pathway of tramadol-target interaction and of the biochemical or physiological responses to drug. Tramadol is an analgesic used for the treatment of pain. The drug and its o-desmethyl metabolite are weak, but selective opiate receptor 3 (OP3) agonists. Genetic variations can cause differences in the response of the organism to the drug.

Genes annotated directly: ISO from SMPDB (30):
Atp1b1, Atp1a1, Cacnb1, Pcsk2, Chrnb2, Fxyd2, Pomc, Grin1, Drd1, Cacna2d2, Slc6a4, Cacna1a, Grin2a, Atp1b3, Scn1b, Kcnip2, Slc6a2, Atp1b4, Slc6a3, Atp1b2, Chrna4, Atp1a2, Htr1a, Atp1a3, Atp1a4,
Scn10a, Adra1a, Kcnd2, Grin3a, Oprm1

Identifier: PW:0001100
Parent terms: is a tramadol drug pathway
